microRNA set: sphingolipid mediated signaling pathway
Species: Homo sapiens
Database: miEAA, miRPathDB GO Biological process mature

microRNAs (1):
- hsa-miR-148a-3p
